microRNA set: Cdc42bpa
Species: Mus musculus
Database: miEAA, NPInter mature

microRNAs (11):
mmu-miR-130b-3p, mmu-miR-140-5p, mmu-miR-154-5p, mmu-miR-301a-3p, mmu-miR-301b-3p, mmu-miR-382-5p, mmu-miR-6341, mmu-miR-6382, mmu-miR-6389, mmu-miR-721, mmu-miR-876-5p
